# tRNA 3'-end processing

Organism: Saccharomyces cerevisiae S288C
Source: Gene Ontology annotations
Aspect: biological process
Evidence codes: IDA direct assay; IGI genetic interaction; IMP mutant phenotype; ISS sequence or structural similarity

The process in which the 3' end of a pre-tRNA molecule is converted to that of a mature tRNA.

Genes annotated directly (5):
- NAB3 (Nab3p): involved in, IMP PMID:21460797
- NRD1 (Nrd1 complex RNA-binding subunit): involved in, IMP PMID:21460797
- PET309 (Pet309p): involved in, ISS
- RNH70 (Rnh70p): involved in, IMP PMID:10716935; IGI with LHP1 PMID:18456844; IMP PMID:18456844
- TRZ1 (tRNase Z): involved in, IDA PMID:12711671; IDA PMID:24249226; IMP PMID:24249226

Further genes annotated to more specific terms (1):
CCA1

Identifier: GO:0042780
Synonyms: tRNA 3' processing
Parent terms: is a tRNA processing; is a RNA 3'-end processing
Child terms with annotated genes: tRNA 3'-terminal CCA addition (1); mitochondrial tRNA 3'-end processing (1)
